# positive regulation of angiogenesis (GO:0045766)

Organism: Homo sapiens
Source: miEAA, GO Annotations mature

microRNAs (23):
- hsa-miR-143-3p
- hsa-miR-31-5p
- hsa-miR-126-3p
- hsa-miR-29a-3p
- hsa-miR-20a-5p
- hsa-miR-199a-3p
- hsa-miR-130a-3p
- hsa-miR-1908-5p
- hsa-miR-132-3p
- hsa-miR-99b-3p
- hsa-miR-199a-5p
- hsa-miR-199b-3p
- hsa-miR-27b-3p
- hsa-miR-210-3p
- hsa-miR-21-5p
- hsa-miR-378a-5p
- hsa-miR-181b-5p
- hsa-let-7b-5p
- hsa-miR-30a-3p
- hsa-miR-199b-5p
- hsa-let-7g-5p
- hsa-miR-181b-3p
- hsa-miR-99b-5p
